GO term: intramolecular hydroxytransferase activity
Species: Mus musculus
Database: Gene Ontology annotations
Description: Catalysis of the transfer of a hydroxyl group from one position to another within a single molecule.
Identifier: GO:0050486
Synonyms: intramolecular transferase activity, transferring hydroxy groups
Parent terms: is a intramolecular transferase activity
Child terms with annotated genes: hydroperoxy icosatetraenoate isomerase activity (2)
Aspect: molecular function
Evidence codes: IEA electronic annotation; ISO sequence orthology; ISS sequence or structural similarity

Genes annotated directly (1):
- Aloxe3 (arachidonate lipoxygenase 3): enables, ISS; IEA; ISO

Further genes annotated to more specific terms (1):
- Alox15 (arachidonate 15-lipoxygenase)
